regulation of homologous chromosome segregation
Bos taurus, Gene Ontology annotations

Any process that modulates the rate, frequency, or extent of homologous chromosome segregation, the cell cycle process in which replicated homologous chromosomes are organized and then physically separated and apportioned to two sets during the first division of the meiotic cell cycle. Each replicated chromosome, composed of two sister chromatids, aligns at the cell equator, paired with its homologous partner; this pairing off, referred to as synapsis, permits genetic recombination. One homolog (both sister chromatids) of each morphologic type goes into each of the resulting chromosome sets.

Identifier: GO:0060629
Parent terms: is a regulation of chromosome segregation; is a regulation of reproductive process
Regulates: regulates homologous chromosome segregation
Aspect: biological process
Evidence codes: IEA electronic annotation; ISS sequence or structural similarity

Genes annotated directly (2):
- IHO1 (interactor of HORMAD1 1): involved in, IEA
- HORMAD1 (HORMA domain containing 1): involved in, ISS; IEA
